Organism: Homo sapiens
Source: ChEA3 tissue library, adipose
Content: genes co-expressed with the factor in samples of this tissue

Co-expressed genes (300):
CPA4 B4GALNT4 CTXN1 CACNG4 KLF5 NKX2-6 IGFBP2 LHX8 DLX1 COL4A5 MSX2 OGDHL LAPTM4B DKK3 CCNJL TES NKAIN4 ARHGAP23 ITGA3 ICAM5 TFAP2A MATCAP2 OBSCN-AS1 P3H2 TRIM62
CCDC190 TGFB2 WLS SHROOM2 SULT4A1 KIAA1755 RBM46 PCDHA12 FRZB MAB21L2 DLX2 ZSCAN1 COL9A3 ENDOD1 MSI2 IGSF3 TUBB2B MMP11 FBXO16 EFNA2 ACTG2 FLRT3 CYP26A1 SCG2 MDK
MMP23A FZD2 PI15 IGSF9B PRSS35 IGF2BP1 PCDHB2 AMH F2RL2 ELAVL2 APBA2 TRIM9 APLP1 LZTS1 TMEM229B SLC20A2 CYP21A1P NID2 GAL3ST3 CNTN5 DLL3 TLE4 F12 DUSP9 SULT1E1
ADAM23 NLRP2 UGT3A2 MAGED2 PCDHA2 TMEM151A PVR CADM4 EPHA2 MAGED1 PLEKHG4B CACNA1H DNAAF3 MAP3K9 ANKRD63 DAG1 MATN3 SLC27A6 PURG KRT18 RHOBTB3 PKM MEX3A DRD2 FHL2
GOT2 CELSR1 HPCA DNER SLC2A12 PIEZO2 EN2 ACTN1 C1QL1 HRH1 ST6GAL2 MARCKSL1 KLRG2 B4GALT5 TGM2 WFDC2 NIPAL4 CRACD BAIAP2 PCDHGB6 BMP1 HCN2 COL11A1 LYPD6B AJUBA
NR2F1 RP11-1166P10.1 KRT81 ECEL1P2 VANGL2 SREBF2 NEFH DNAJA1 SOX9 SMO EDNRA TYRP1 TRAF4 ADAMTS3 SFRP1 GPR143 BUD13P1 KCNK12 C4A ERBB2 C1QL4 GPRC5D DZIP1 DLK2 FMO6P
F2R EDN2 AGRN ADRA1D CD82 HS6ST2 NR2F2 COLEC10 FBXL16 PSD2 CSAG2 C4B GAGE2A MACROH2A2 CKMT1A GAGE2E GAGE12C GAGE12D MAGEA6 GAGE13 AKR1B1 COL21A1 CHSY1 MPZL1 FAM133A
ABCG1 L1CAM PKIB IL26 ACTA2 PRDM11 PNMA8A TTYH3 MAGEC2 GAGE12F GAGE12G CALY RIPK4 PNMA2 POU3F1 IGHVII-44-2 BGN COL4A3 PAPLN SPEG TRIM55 FLNA POGLUT2 STRA6 SPANXD
DSC3 NPBWR1 PFN2 PPP2CA PRAME C1orf198 MAGEA12 MGAT5B MAGEA2B MAGEA1 MAGEA3 PLK2 SPANXB1 CSAG1 MMP23B MCIDAS DSCR4 LINC03040 EPHA7 VCL MEIOB CHPF PAGE1 C5 COL27A1
LPIN2 PCDHA11 PEBP4 USP11 ATP1A1 JPH3 UBFD1 BCAR1 AC234582.1 NSMF PCDH10 CT45A10 XAGE2 CRH PRR5L HTR7 FOXC2 SLC4A2 CT45A1 GDF1 GAPDHP14 SYNGR3 C19orf81 PTPN1 TSPY5P
FIBIN SPANXC PLS1 RP13-608F4.5 BAGE5 CDH3 COL8A2 MAGEA11 MAMSTR CACNG6 ARL14EPL GABRA3 RP11-359E7.3 GPRC5A SPTSSA NPTX1 TP53INP2 IGHV7-40 PASD1 CACNG7 SINHCAF LLGL1 THSD4 NPTX2 UBE2Z
IDH2 LIMK2 OSMR TRIM36 CT45A3 DAP PIK3R2 SOCS1 CASKIN1 PIANP LCNL1 KISS1 COL4A4 LRRC17 RPN2 ITM2C COX6CP13 PLXNB2 TRIM46 RP11-402P6.12 PLOD1 PCSK1N FBXO2 CLCN4 NEO1

Transcription factor: RARB (retinoic acid receptor beta)
